ciliary neurotrophic factor receptor binding
Canis lupus familiaris, Gene Ontology annotations

Binding to a ciliary neurotrophic factor receptor.

Identifier: GO:0005127
Parent terms: is a cytokine receptor binding
Aspect: molecular function
Evidence codes: IBA biological aspect of ancestor; IEA electronic annotation

Genes annotated directly (5):
- A0A8I3NEV4: enables, IEA
- CRLF1 (cytokine receptor like factor 1): contributes to, IEA
- LIFR (LIF receptor subunit alpha): enables, IBA; IEA
- OSMR (oncostatin M receptor): enables, IBA
- ZFP91 (ZFP91 zinc finger protein, atypical E3 ubiquitin ligase): enables, IEA
